Gene set: axon terminus
Species: Homo sapiens
Database: Harmonizome dataset COMPARTMENTS Curated Protein Localization Evidence Scores
Description: Terminal inflated portion of the axon, containing the specialized apparatus necessary to release neurotransmitters. The axon terminus is considered to be the whole region of thickening and the terminal button is a specialized region of it. (Gene Ontology, GO_0043679)
Set type: cellular component
Association: protein-cellular component associations by integrating evidence from manual literature curation
Measurement: association by literature curation

Genes (69):
CABP4 GRIK3 GPER1 PACSIN1 AAK1 RAB5A LRRK2 CRHBP DIXDC1 RAB3A TBC1D24 UNC13B GRIN1 GHRH CAD SEPTIN5 UCN UCN3 CDH1 CHRM3 AP3D1 OPRD1 SEPTIN6 GOT1 PTPRN2
NPFF CCK SLC9A6 SNCA L1CAM ILK PRSS12 HCN4 CALCA KCNC4 TANC1 NTRK2 KCNIP3 OXT NMU DRD4 P2RX4 P2RX2 P2RX3 SNCB SNCG TH EPHA4 GLUL PFN2
CNGB1 ADRA2C SLC18A2 DRD2 SLC32A1 ADCYAP1 GRM4 OPHN1 GRIK5 GRIK4 ATP6V0D1 AQP1 CHRM1 CDH8 KCNC3 BIN1 RGS10 ADORA1 ITGA2
